Gene list: DNA replication
Species: Homo sapiens
Database: Enrichr library BioPlanet 2019
Set type: genes taking part in a curated pathway
Resource: https://tripod.nih.gov/bioplanet/

Genes (207):
GINS1 PAFAH1B1 PSMD1 NUP107 SMC1A PSMB2 SKA1 RFC5 POLA1 CENPM PSMC5 PSME1 TAOK1 CLASP2 PSMB6 CDC6 PSMB1 SPC24 SEH1L FEN1 POLD4 STAG1 DBF4 PSMA4 RCC2
PPP2R1B CENPL MCM6 GORASP1 MCM10 PPP2R5B PPP2R5D STAG2 RPA2 RFC3 ZWINT KIF2C MCM8 PSMA3 SMC3 ZWILCH RNASEH2C RAD21 CENPC PSMB10 MAD1L1 ORC1 PSMB5 KIF2B ORC2
PSMB3 PPP2R1A E2F2 CENPN MAPRE1 ITGB3BP GMNN NUP43 PSMD8 POLD1 CDC20 RPS27 AHCTF1 MCM4 CENPO INCENP POLE2 NUP98 CDT1 PSMD4 PPP2R5A PRIM2 CCNA1 PPP2CA NUP133
KNTC1 FBXO5 UBB ERCC6L RPS27A POLE3 FZR1 POLA2 RNASEH2A SGO1 KIF2A PSMC6 PSMB4 PSMC2 CDK2 PSMD5 PLK1 GINS4 NUP160 CDC45 MCM7 UBC MAD2L1 CENPT PSMD3
POLD2 AURKB CLASP1 PSMA8 BUB1 ORC5 CDKN1A CENPP CENPS PSMC4 SPDL1 PPP2R5C PSMD7 PSMB11 ORC4 RNASEH2B RANBP2 GINS2 RPA1 PSMD9 MCM5 KIF18A PSMD14 PSMA1 SSBP1
CENPK SPC25 BIRC5 BUB3 NUP85 POLD3 CDC7 PSMD11 RNASEH1 BUB1B B9D2 CENPH CENPI PPP2R5E NDEL1 KNL1 E2F3 CCNA2 PRIM1 CDKN1B PPP2CB NUP37 PSMD10 PPP1CC PSMA6
PSMB9 MCM3 POLE4 PMF1 PSME3 SGO2 PSMD13 NUDC KIF23 DSN1 PSMA2 PSMB7 SEC13 RANGAP1 PSME4 NDE1 MIS12 CENPU PSMB8 PSMD12 PSMA5 SKA2 RFC2 PSMD6 CKAP5
PSMA7 CDCA8 CENPA RB1 PSME2 XPO1 POLE PSMF1 ZW10 RPA3 PSMC3 RFC1 NSL1 PSMD2 NUF2 NDC80 ORC3 PCNA MCM2 E2F1 LIG1 DNA2 ORC6 KIF20A CENPE
CLIP1 RPA4 CENPQ PSMC1 RFC4 UBA52 CENPF
